Curated Gene Ontology annotations of one organism
Evidence codes: EXP inferred from experiment

extracellular region (cellular component, GO:0005576)
- D2KX92 (Delta-thalatoxin-Tas1a): located in, EXP PMID:20817118

nematocyst (cellular component, GO:0042151)
- D2KX92: located in, EXP PMID:20817118

Organism: Thalassianthus aster
